Organism: Homo sapiens
Source: Enrichr library Rummagene transcription factors
Set type: gene sets mined from supplementary tables of open-access papers
Resource: https://rummagene.com/

Genes (41):
SERPINB1, PFKFB3, CSF3R, RNF24, MNDA, ACSL1, NRBF2, NUMB, RNF149, AQP9, PYHIN1, CYB5R4, CEBPB, RPAIN, NCF2, BASP1, MSRB1, ANXA3, ROPN1L, SLC49A4, MGAM, LRG1, GAB4, NAMPT, HSD17B11,
GCA, QPCT, MXD1, DYSF, NFIL3, KCNJ15, BCL6, PHF21A, RALB, GAB2, BCL3, LMNB1, NDEL1, IFNGR1, SLC37A3, PYGL

Set: PMC9510835-Table 2.docx-24-BCL6 BCL6
Study: PMC9510835
